autosomal recessive spinocerebellar ataxia with axonal neuropathy 3
Homo sapiens, Rat Genome Database disease ontology annotations

An autosomal recessive cerebellar ataxia characterized by onset of slowly progressive axonal peripheral neuropathy in the first decade of life, evident in distal muscle weakness and atrophy and distal sensory impairment, followed by cerebellar ataxia and atrophy that has material basis in homozygous or compound heterozygous mutation in the COA7 gene on chromosome 1p32.3.

Identifier: DOID:0070465
Synonyms: COA7-RELATED CONDITION; SCAN3; spinocerebellar ataxia with axonal neuropathy 3; spinocerebellar ataxia with axonal neuropathy type 3
Parent terms: is a Autosomal Recessive Spinocerebellar Ataxia with Axonal Neuropathy
Evidence codes: IAGP association of genotype and phenotype

Genes annotated directly (1):
- COA7 (cytochrome c oxidase assembly factor 7): IAGP from ClinVar; IAGP from OMIM; IAGP from ClinVar PMID:25741868; 1 more
